H2AZ1 (Homo sapiens): relations recorded in curated interaction databases

H2AZ1 interacts with A2M (IntAct) [PMID 32814053]; ABCF1 (IntAct/BioGRID) [PMID 30021884]; ACAA2 (BioGRID) [PMID 22863883]; ACE2 (BioGRID) [PMID 36057605]; ACTC1 (BioGRID) [PMID 30890647]; ACTG1 (BioGRID) [PMID 23160995]; ACTL6A (IntAct/BioGRID) [PMID 17721549, 22467210, 24463511, 33961781, 35271311]; ACTL6B (BioGRID) [PMID 33961781]; ACTR6 (IntAct/BioGRID) [PMID 20473270, 22467210, 24463511, 33961781]; ADNP (BioGRID) [PMID 28242625, 35271311]; AFF4 (IntAct/BioGRID) [PMID 30021884]; ANLN (BioGRID) [PMID 31586073]; ANP32B (BioGRID) [PMID 35271311]; ANP32E (IntAct/BioGRID) [PMID 24463511, 28242625, 33961781, 35271311]; APEX1 (BioGRID) [PMID 34079125]; ARID2 (BioGRID) [PMID 33961781]; ARID4B (BioGRID) [PMID 35271311]; ARID5B (BioGRID) [PMID 28242625, 33961781]; ASB16 (BioGRID) [PMID 24337577]; ASB9 (BioGRID) [PMID 24337577]; ASH2L (BioGRID) [PMID 35271311]; ASXL2 (BioGRID) [PMID 35271311]; AURKB (BioGRID) [PMID 31586073]; BAHD1 (BioGRID) [PMID 33961781]; BANF1 (BioGRID) [PMID 35271311].
H2AZ1 interacts with BAZ1A (BioGRID) [PMID 35271311]; BAZ1B (BioGRID) [PMID 35271311]; BAZ2A (BioGRID) [PMID 28242625]; BCOR (BioGRID) [PMID 35271311]; BIRC3 (BioGRID) [PMID 30948266]; BMI1 (BioGRID) [PMID 35271311]; BPTF (BioGRID) [PMID 28242625, 35271311]; BRAF (IntAct/BioGRID) [PMID 32707033]; BRD2 (BioGRID) [PMID 28242625]; BRD3 (BioGRID) [PMID 26344197]; BRD4 (BioGRID) [PMID 32416067]; BRD7 (BioGRID) [PMID 33961781, 35271311]; BRD8 (IntAct/BioGRID) [PMID 24463511, 28242625, 33961781, 35271311]; BRMS1L (BioGRID) [PMID 35271311]; BTF3 (BioGRID) [PMID 33644029]; C16orf87 (BioGRID) [PMID 33961781]; C17orf49 (BioGRID) [PMID 28242625]; CBX1 (BioGRID) [PMID 35271311]; CBX2 (BioGRID) [PMID 35271311]; CBX3 (BioGRID) [PMID 28242625, 35271311]; CBX5 (BioGRID) [PMID 35271311]; CCDC71 (BioGRID) [PMID 34780483]; CCDC8 (BioGRID) [PMID 31343991]; CDC26 (BioGRID) [PMID 35271311]; CDC27 (BioGRID) [PMID 35271311].
H2AZ1 interacts with CDK1 (IntAct/BioGRID) [PMID 32707033]; CDK10 (IntAct/BioGRID) [PMID 32707033]; CDK7 (IntAct/BioGRID) [PMID 32707033]; CDYL (BioGRID) [PMID 33961781]; CENPA (BioGRID) [PMID 16622419, 34079125]; CFDP1 (BioGRID) [PMID 35271311]; CHAMP1 (BioGRID) [PMID 35271311]; CHD1L (IntAct/DIP/BioGRID) [PMID 19666485]; CHD4 (BioGRID) [PMID 28242625, 28298436, 35271311]; CHD8 (BioGRID) [PMID 28242625, 35271311]; CHMP4B (BioGRID) [PMID 31586073]; CHRAC1 (BioGRID) [PMID 35271311]; CIT (BioGRID) [PMID 31586073]; CTCF (BioGRID/HPRD) [PMID 14759373]; DDB1 (BioGRID) [PMID 28242625, 35271311]; DDX23 (BioGRID) [PMID 34079125]; DMAP1 (IntAct/BioGRID) [PMID 22467210, 24463511, 28242625, 33961781]; DNAH1 (IntAct/BioGRID) [PMID 30021884]; DNM2 (IntAct) [PMID 32814053]; DNMT3A (BioGRID) [PMID 28242625]; DPF2 (BioGRID) [PMID 28242625, 35271311]; DPY30 (BioGRID) [PMID 35271311]; ECT2 (BioGRID) [PMID 31586073]; EHMT1 (BioGRID) [PMID 33961781, 35271311]; EHMT2 (BioGRID) [PMID 28242625, 33961781].
H2AZ1 interacts with EMSY (BioGRID) [PMID 35271311]; EP400 (IntAct/BioGRID) [PMID 22467210, 24463511, 28242625, 33961781, 35271311]; EPC1 (IntAct/BioGRID) [PMID 22467210, 24463511, 27153538, 33961781]; EPC2 (IntAct/BioGRID) [PMID 24463511, 33961781, 35271311]; EPN1 (BioGRID) [PMID 35271311]; ESR1 (BioGRID) [PMID 33731348]; EZR (BioGRID) [PMID 22863883]; FAU (IntAct/BioGRID) [PMID 30021884]; FGR (IntAct/BioGRID) [PMID 32707033]; FH (IntAct/DIP/BioGRID) [PMID 22863883, 26237645]; GATAD2A (BioGRID) [PMID 28242625, 35271311]; GATAD2B (BioGRID) [PMID 28242625, 35271311]; GRK7 (IntAct/BioGRID) [PMID 32707033]; GTF3C3 (BioGRID) [PMID 28242625]; H1-0 (BioGRID) [PMID 35271311]; H1-2 (BioGRID) [PMID 35271311]; H2AC11 (BioGRID) [PMID 33961781]; H2AC12 (DIP) [PMID 26237645]; H2AC13 (BioGRID) [PMID 33961781]; H2AC15 (BioGRID) [PMID 33961781]; H2AC16 (BioGRID) [PMID 33961781]; H2AC17 (BioGRID) [PMID 33961781]; H2AC18 (DIP/HPRD) [PMID 14759373, 19666485]; H2AC19 (DIP/HPRD) [PMID 14759373, 19666485]; H2AC20 (BioGRID) [PMID 33961781].
H2AZ1 interacts with H2AC21 (BioGRID) [PMID 35271311]; H2AC25 (DIP) [PMID 19666485]; H2AC4 (BioGRID) [PMID 27248496, 33961781]; H2AC6 (BioGRID) [PMID 35271311]; H2AC8 (BioGRID) [PMID 27248496, 33961781]; H2AX (DIP/BioGRID) [PMID 19666485, 29985131]; H2BC1 (IntAct/BioGRID) [PMID 26186194, 28514442, 33961781]; H2BC10 (IntAct/DIP/BioGRID) [PMID 24463511, 26237645, 33961781, 34079125]; H2BC11 (IntAct) [PMID 24463511]; H2BC12 (DIP) [PMID 19666485]; H2BC12L (IntAct/BioGRID) [PMID 30021884]; H2BC17 (BioGRID) [PMID 33961781]; H2BC18 (IntAct/BioGRID) [PMID 30021884]; H2BC20P (BioGRID) [PMID 33961781]; H2BC21 (IntAct/BioGRID) [PMID 30021884, 35271311]; H2BC26 (BioGRID) [PMID 33961781]; H2BC3 (DIP/BioGRID) [PMID 19666485, 26237645, 27248496]; H2BC4 (IntAct/DIP/BioGRID) [PMID 24463511, 26237645, 33961781, 34079125]; H2BC5 (IntAct/BioGRID) [PMID 30021884, 33961781]; H2BC6 (IntAct/DIP/BioGRID) [PMID 24463511, 26237645, 33961781, 34079125]; H2BC7 (IntAct/DIP/BioGRID) [PMID 24463511, 26237645, 33961781, 34079125]; H2BC8 (IntAct/DIP/BioGRID) [PMID 24463511, 26237645, 33961781, 34079125]; H2BC9 (IntAct/BioGRID) [PMID 30021884]; H3-3A (DIP) [PMID 19666485, 26237645]; H3-3B (DIP) [PMID 19666485, 26237645].
H2AZ1 interacts with H3-4 (IntAct/BioGRID) [PMID 30021884]; H3C1 (BIND/IntAct/BioGRID) [PMID 11101893, 16622419, 23415232, 24463511, 33961781, 34079125]; H3C10 (BIND/IntAct/BioGRID) [PMID 11101893, 16622419, 23415232, 24463511, 33961781, 34079125]; H3C11 (BIND/IntAct/BioGRID) [PMID 11101893, 16622419, 23415232, 24463511, 33961781, 34079125]; H3C12 (BIND/IntAct/BioGRID) [PMID 11101893, 16622419, 23415232, 24463511, 33961781, 34079125]; H3C13 (BioGRID) [PMID 28242625]; H3C14 (BioGRID) [PMID 28242625]; H3C15 (BioGRID) [PMID 28242625]; H3C2 (BIND/IntAct/BioGRID) [PMID 11101893, 16622419, 23415232, 24463511, 33961781, 34079125]; H3C3 (BIND/IntAct/BioGRID) [PMID 11101893, 16622419, 23415232, 24463511, 33961781, 34079125]; H3C4 (BIND/IntAct/BioGRID) [PMID 11101893, 16622419, 23415232, 24463511, 33961781, 34079125]; H3C6 (BIND/IntAct/BioGRID) [PMID 11101893, 16622419, 23415232, 24463511, 33961781, 34079125]; H3C7 (BIND/IntAct/BioGRID) [PMID 11101893, 16622419, 23415232, 24463511, 33961781, 34079125]; H3C8 (BIND/IntAct/BioGRID) [PMID 11101893, 16622419, 23415232, 24463511, 33961781, 34079125]; H4C1 (BIND/IntAct/DIP/BioGRID) [PMID 11101893, 22493515, 24463511, 26237645, 27248496, 35271311]; H4C11 (BIND/IntAct/DIP/BioGRID) [PMID 11101893, 22493515, 24463511, 26237645, 27248496, 35271311]; H4C12 (BIND/IntAct/DIP/BioGRID) [PMID 11101893, 22493515, 24463511, 26237645, 27248496, 35271311]; H4C13 (BIND/IntAct/DIP/BioGRID) [PMID 11101893, 22493515, 24463511, 26237645, 27248496, 35271311]; H4C14 (BIND/IntAct/DIP/BioGRID) [PMID 11101893, 22493515, 24463511, 26237645, 27248496, 35271311]; H4C15 (BIND/IntAct/DIP/BioGRID) [PMID 11101893, 22493515, 24463511, 26237645, 27248496, 35271311]; H4C16 (BIND/IntAct/DIP/BioGRID) [PMID 11101893, 22493515, 24463511, 26237645, 27248496, 35271311]; H4C2 (BIND/IntAct/DIP/BioGRID) [PMID 11101893, 22493515, 24463511, 26237645, 27248496, 35271311]; H4C3 (BIND/IntAct/DIP/BioGRID) [PMID 11101893, 22493515, 24463511, 26237645, 27248496, 35271311]; H4C4 (BIND/IntAct/DIP/BioGRID) [PMID 11101893, 22493515, 24463511, 26237645, 27248496, 35271311]; H4C5 (BIND/IntAct/DIP/BioGRID) [PMID 11101893, 22493515, 24463511, 26237645, 27248496, 35271311].
H2AZ1 interacts with H4C6 (BIND/IntAct/DIP/BioGRID) [PMID 11101893, 22493515, 24463511, 26237645, 27248496, 35271311]; H4C7 (BioGRID) [PMID 22493515]; H4C8 (BIND/IntAct/DIP/BioGRID) [PMID 11101893, 22493515, 24463511, 26237645, 27248496, 35271311]; H4C9 (BIND/IntAct/DIP/BioGRID) [PMID 11101893, 22493515, 24463511, 26237645, 27248496, 35271311]; HCFC1 (BioGRID) [PMID 28242625, 35271311]; HDAC1 (BioGRID) [PMID 33961781]; HDAC2 (BioGRID) [PMID 28242625, 33961781]; HEXIM1 (BioGRID) [PMID 29845934]; HMG20A (BioGRID) [PMID 33961781, 35271311]; HMGA1 (BioGRID) [PMID 35271311]; HMGB1 (IntAct/BioGRID) [PMID 29721183]; HMGN4 (BioGRID) [PMID 33961781]; HMGXB4 (BioGRID) [PMID 28242625, 35271311]; HP1BP3 (BioGRID) [PMID 35271311]; HSPA1A (IntAct/BioGRID) [PMID 21536655, 32687490]; HSPA1B (IntAct/BioGRID) [PMID 21536655, 32687490]; HSPA7 (BioGRID) [PMID 32687490]; HSPA8 (IntAct/BioGRID) [PMID 24463511, 32687490]; INCENP (BioGRID/HPRD) [PMID 12660166]; ING3 (IntAct/BioGRID) [PMID 22467210, 24463511, 28242625, 33961781, 35271311]; ING5 (BioGRID) [PMID 35271311]; INO80C (BioGRID) [PMID 17721549]; IPO9 (IntAct/BioGRID) [PMID 24463511, 33961781]; IRAK3 (IntAct/BioGRID) [PMID 32707033]; JADE3 (BioGRID) [PMID 35271311].
H2AZ1 interacts with JAZF1 (BioGRID) [PMID 33961781]; JMJD1C (BioGRID) [PMID 35271311]; KANSL1 (BioGRID) [PMID 35271311]; KAT5 (IntAct/BioGRID) [PMID 22467210, 24463511, 27153538, 28242625, 33961781, 35271311]; KAT6A (BioGRID) [PMID 35271311]; KAT7 (BioGRID) [PMID 35271311]; KDM4A (BioGRID) [PMID 35271311]; KIAA1549 (BioGRID) [PMID 32707033]; KIF14 (BioGRID) [PMID 31586073]; KIF20A (BioGRID) [PMID 31586073]; KIF23 (BioGRID) [PMID 31586073]; KPNA1 (BioGRID/HPRD) [PMID 14759373, 35271311]; KPNA3 (HPRD) [PMID 14759373]; LARP7 (BioGRID) [PMID 29845934]; LIG3 (IntAct/BioGRID) [PMID 24463511, 35271311]; LIN28A (IntAct) [PMID 34816099]; LMNA (BioGRID/HPRD) [PMID 14759373, 25948554]; LMNB1 (BioGRID) [PMID 34079125]; LOXL2 (BioGRID) [PMID 31409639]; MACROH2A1 (BioGRID) [PMID 28242625, 35271311]; MACROH2A2 (BioGRID) [PMID 28242625, 35271311]; MAGEC1 (IntAct/BioGRID/HPRD) [PMID 17137291]; MAP2K5 (IntAct/BioGRID) [PMID 32707033]; MAP4K4 (BioGRID) [PMID 35271311]; MAX (BIND) [PMID 12808131].
H2AZ1 interacts with MBD2 (BioGRID) [PMID 28242625]; MBD3 (BioGRID) [PMID 28242625]; MBTD1 (IntAct/BioGRID) [PMID 24463511, 27153538, 33961781]; MCM2 (BioGRID) [PMID 25963833]; MCM5 (BioGRID) [PMID 25963833]; MCM6 (BioGRID) [PMID 35271311]; MCM7 (BioGRID) [PMID 35271311]; MDM2 (BioGRID) [PMID 33961781]; MEAF6 (BioGRID) [PMID 22467210, 33961781]; MED27 (BioGRID) [PMID 35271311]; MEPCE (BioGRID) [PMID 29845934]; METTL14 (IntAct/BioGRID) [PMID 29507755]; MIER1 (BioGRID) [PMID 28242625, 33961781, 35271311]; MIER3 (BioGRID) [PMID 28242625, 33961781]; MORF4L1 (IntAct/BioGRID) [PMID 22467210, 24463511, 33961781, 35271311]; MORF4L2 (IntAct/BioGRID) [PMID 24463511, 33961781]; MRGBP (IntAct/BioGRID) [PMID 22467210, 24463511, 33961781, 35271311]; MSH2 (IntAct) [PMID 24463511]; MSH6 (IntAct/BioGRID) [PMID 24463511, 28242625, 35271311]; MSL1 (BioGRID) [PMID 35271311]; MTA1 (BioGRID) [PMID 28242625, 35271311]; MTA2 (BioGRID) [PMID 28242625, 35271311]; MYC (BIND/IntAct/BioGRID) [PMID 12808131, 21150319, 35271311]; MYH15 (IntAct/BioGRID) [PMID 30021884]; MYLK2 (IntAct/BioGRID) [PMID 31980649].
H2AZ1 interacts with MYO1E (BioGRID) [PMID 35271311]; NAP1L1 (IntAct/BioGRID) [PMID 24463511, 28242625, 33961781]; NAP1L4 (IntAct/BioGRID) [PMID 24463511, 33961781]; NCAPH (DIP/BioGRID) [PMID 21633354]; NCK1 (BioGRID) [PMID 35271311]; NCKAP1 (BioGRID) [PMID 35271311]; NECAP1 (BioGRID) [PMID 35271311]; NEK4 (IntAct/BioGRID) [PMID 25798074]; NOL3 (BioGRID) [PMID 22863883]; NPM1 (HPRD) [PMID 14759373]; NR2C2 (BioGRID) [PMID 30463901]; NSD1 (BioGRID) [PMID 35271311]; NUCKS1 (BioGRID) [PMID 35271311]; NUMA1 (BioGRID) [PMID 35271311]; NUPR1 (BioGRID) [PMID 32780723]; OBSL1 (BioGRID) [PMID 31343991]; OGFOD1 (BioGRID) [PMID 22863883]; OVOL2 (BioGRID) [PMID 35896951]; PALS1 (IntAct) [PMID 28514442]; PAN2 (BioGRID) [PMID 23398456]; PARP1 (IntAct/DIP/BioGRID/HPRD) [PMID 14759373, 19666485, 24463511, 28242625, 34079125, 35271311]; PARP2 (DIP/BioGRID) [PMID 19666485, 33961781]; PATJ (IntAct) [PMID 28514442]; PBRM1 (BioGRID) [PMID 28242625, 35271311]; PHF10 (BioGRID) [PMID 33961781, 35271311].
H2AZ1 interacts with PHF14 (BioGRID) [PMID 33961781, 35271311]; PHF2 (BioGRID) [PMID 35271311]; PHF6 (BioGRID) [PMID 22720776]; PHIP (BioGRID) [PMID 29089422]; PIAS1 (BioGRID) [PMID 34537242]; PIAS4 (BioGRID) [PMID 34537242]; PIM2 (IntAct/BioGRID) [PMID 32707033]; PIM3 (IntAct/BioGRID) [PMID 32707033]; PLEKHA4 (BioGRID) [PMID 31091453]; PLK2 (IntAct/BioGRID) [PMID 32707033]; PLK4 (BioGRID) [PMID 27872092]; POGZ (BioGRID) [PMID 28242625, 35271311]; POLR1G (BioGRID) [PMID 34079125]; PPM1G (BioGRID) [PMID 33961781]; PRC1 (BioGRID) [PMID 31586073]; PRKCB (IntAct/BioGRID) [PMID 31980649]; PRKDC (IntAct/BioGRID) [PMID 24463511, 35271311]; PRKX (IntAct/BioGRID) [PMID 32707033]; PSIP1 (BioGRID) [PMID 35271311]; PSMD9 (BioGRID) [PMID 22863883]; PWWP2A (BioGRID) [PMID 35271311]; PYGL (BioGRID) [PMID 22863883]; PYHIN1 (BioGRID) [PMID 28077445]; RAB5A (IntAct/BioGRID) [PMID 31980649]; RAD18 (BioGRID) [PMID 27377895, 28506460].
H2AZ1 interacts with RAD23B (IntAct) [PMID 24463511]; RAF1 (IntAct) [PMID 21536655]; RAI1 (BioGRID) [PMID 33961781, 35271311]; RARG (BioGRID) [PMID 20857416]; RBBP4 (BioGRID) [PMID 35271311]; RBBP5 (BioGRID) [PMID 35271311]; RBBP7 (BioGRID) [PMID 35271311]; RC3H1 (BioGRID) [PMID 30209976]; RC3H2 (BioGRID) [PMID 30209976]; RCOR1 (BioGRID) [PMID 35271311]; RFC1 (BioGRID) [PMID 35271311]; RFC4 (BioGRID) [PMID 35271311]; RFC5 (BioGRID) [PMID 35271311]; RHOBTB2 (BioGRID) [PMID 31871319]; RHOG (BioGRID) [PMID 31871319]; RIF1 (BioGRID) [PMID 35271311]; RIGI (BioGRID) [PMID 32513696]; RIOK1 (BioGRID) [PMID 21081503]; RIOK2 (IntAct/BioGRID) [PMID 32707033]; RIPK1 (IntAct/BioGRID) [PMID 32707033]; RND2 (BioGRID) [PMID 31871319]; RNF168 (BioGRID) [PMID 26508657, 28506460, 32424115]; RNF169 (BioGRID) [PMID 28506460]; RNF2 (BioGRID) [PMID 28242625, 35271311]; RNF4 (BioGRID) [PMID 29180619].
H2AZ1 interacts with RPA3 (DIP) [PMID 19666485]; RPL36AL (BioGRID) [PMID 33961781]; RPS6KA6 (IntAct/BioGRID) [PMID 32707033]; RSF1 (BioGRID) [PMID 35271311]; RUVBL1 (IntAct/BioGRID) [PMID 17721549, 22467210, 24463511, 28242625, 33961781, 35271311]; RUVBL2 (IntAct/BioGRID) [PMID 17721549, 22467210, 24463511, 28242625, 33961781, 35271311]; RYBP (BioGRID) [PMID 35271311]; SAP30 (BioGRID) [PMID 35271311]; SDC4 (BioGRID) [PMID 33961781]; SET (BioGRID/HPRD) [PMID 14759373, 28242625]; SIN3A (BioGRID) [PMID 28242625, 35271311]; SIRT1 (BioGRID) [PMID 33961781]; SIRT6 (BioGRID) [PMID 33961781]; SLC16A11 (IntAct) [PMID 28666119]; SLCO6A1 (IntAct/BioGRID) [PMID 30021884]; SMARCA1 (BioGRID) [PMID 28242625, 35271311]; SMARCA4 (BioGRID) [PMID 28242625, 35271311]; SMARCA5 (BioGRID) [PMID 28242625, 35271311]; SMARCB1 (BioGRID) [PMID 28242625, 35271311]; SMARCC1 (BioGRID) [PMID 28242625, 35271311]; SMARCC2 (BioGRID) [PMID 28242625, 35271311]; SMARCD2 (BioGRID) [PMID 28242625]; SMARCE1 (BioGRID) [PMID 28242625, 35271311]; SMC2 (IntAct/DIP/BioGRID) [PMID 21633354]; SRBD1 (BioGRID) [PMID 35271311].
H2AZ1 interacts with SRCAP (IntAct/BioGRID) [PMID 22467210, 24463511, 28242625, 33961781, 35271311]; SSRP1 (IntAct/BioGRID) [PMID 24463511, 35271311]; STK17B (IntAct/BioGRID) [PMID 32707033]; STK36 (IntAct/BioGRID) [PMID 32707033]; SUDS3 (BioGRID) [PMID 35271311]; SUPT16H (IntAct/BioGRID) [PMID 24463511, 33961781]; SUPT5H (BioGRID) [PMID 35271311]; SUZ12 (BioGRID) [PMID 35271311]; TAF1 (BIND) [PMID 12808131]; TAF4 (BioGRID) [PMID 28242625]; TBCK (IntAct/BioGRID) [PMID 32707033]; TCF20 (BioGRID) [PMID 33961781, 35271311]; THRAP3 (BioGRID) [PMID 35271311]; TOP1 (BioGRID) [PMID 35271311]; TOP2A (BioGRID/HPRD) [PMID 14759373, 35271311]; TOP2B (BioGRID) [PMID 35271311]; TOR1A (IntAct) [PMID 32814053]; TPX2 (BioGRID) [PMID 35271311]; TRIM67 (BioGRID) [PMID 36215168]; TRNT1 (BioGRID) [PMID 22863883]; TRRAP (IntAct/BioGRID) [PMID 22467210, 24463511, 33961781]; TXNDC2 (BioGRID) [PMID 33961781]; UBB (BioGRID) [PMID 28242625, 35271311]; UBC (BioGRID) [PMID 16196087]; UBE2E1 (BioGRID) [PMID 28073915].
H2AZ1 interacts with UBQLN1 (BioGRID) [PMID 35271311]; UHRF1 (BioGRID) [PMID 35271311]; ULK3 (IntAct/BioGRID) [PMID 32707033]; UPF2 (BioGRID) [PMID 35271311]; USF1 (IntAct/BioGRID) [PMID 30021884]; USP14 (BioGRID) [PMID 30425250]; USP16 (BioGRID) [PMID 21245042]; USP37 (BioGRID) [PMID 26299517]; USP48 (BioGRID) [PMID 28242625, 33903120]; VAPA (BioGRID) [PMID 35271311]; VPS72 (IntAct/BioGRID) [PMID 22467210, 24463511, 33961781, 35271311]; WDR18 (BioGRID) [PMID 28242625]; WDR48 (BioGRID) [PMID 35271311]; WDR5 (BioGRID) [PMID 28242625, 33022573, 35271311]; WDR76 (BioGRID) [PMID 27248496]; WEE1 (IntAct/BioGRID) [PMID 32707033]; WIZ (BioGRID) [PMID 28242625, 33961781]; WTAP (IntAct/BioGRID) [PMID 29507755]; WWOX (BioGRID) [PMID 24550385]; XPC (IntAct/BioGRID) [PMID 24463511, 33961781]; XRCC1 (IntAct) [PMID 24463511]; XRCC5 (IntAct/DIP/BioGRID) [PMID 19666485, 24463511, 35271311]; XRCC6 (IntAct/DIP/BioGRID) [PMID 19666485, 24463511, 29985131, 35271311]; YEATS2 (BioGRID) [PMID 35271311]; YEATS4 (IntAct/BioGRID) [PMID 22467210, 24463511, 28242625, 33961781].
H2AZ1 interacts with ZBTB1 (BioGRID) [PMID 24657165]; ZC3H18 (IntAct/BioGRID) [PMID 29298432]; ZMYM2 (BioGRID) [PMID 28242625]; ZMYM3 (BioGRID) [PMID 35271311]; ZMYM4 (BioGRID) [PMID 35271311]; ZMYND8 (BioGRID) [PMID 25593309]; ZNF24 (BioGRID) [PMID 22678762]; ZNF280C (BioGRID) [PMID 35271311]; ZNF330 (BioGRID) [PMID 34079125]; ZNF512 (BioGRID) [PMID 35271311]; ZNF644 (BioGRID) [PMID 35271311]; ZNHIT1 (IntAct/BioGRID) [PMID 20473270, 24463511, 28242625, 33961781, 35271311].
H2AZ1 is affected by double-stranded DNA (IntAct) [PMID 14681455, 24311584].
H2AZ1 is in a complex with ACTL6A (CORUM) [PMID 15647280]; ACTR6 (CORUM) [PMID 15647280]; CTCF (CORUM) [PMID 14759373]; EAF2 (CORUM) [PMID 15647280]; H2AC18 (CORUM) [PMID 14759373]; H2AC19 (CORUM) [PMID 14759373]; H2BC11 (IntAct) [PMID 14681455, 24311584]; H3C1 (IntAct) [PMID 14681455, 24311584]; H3C10 (IntAct) [PMID 14681455, 24311584]; H3C11 (IntAct) [PMID 14681455, 24311584]; H3C12 (IntAct) [PMID 14681455, 24311584]; H3C2 (IntAct) [PMID 14681455, 24311584]; H3C3 (IntAct) [PMID 14681455, 24311584]; H3C4 (IntAct) [PMID 14681455, 24311584]; H3C6 (IntAct) [PMID 14681455, 24311584]; H3C7 (IntAct) [PMID 14681455, 24311584]; H3C8 (IntAct) [PMID 14681455, 24311584]; H4C1 (IntAct) [PMID 14681455, 24311584]; H4C11 (IntAct) [PMID 14681455, 24311584]; H4C12 (IntAct) [PMID 14681455, 24311584]; H4C13 (IntAct) [PMID 14681455, 24311584]; H4C14 (IntAct) [PMID 14681455, 24311584]; H4C15 (IntAct) [PMID 14681455, 24311584]; H4C16 (IntAct) [PMID 14681455, 24311584]; H4C2 (IntAct) [PMID 14681455, 24311584].
H2AZ1 is in a complex with H4C3 (IntAct) [PMID 14681455, 24311584]; H4C4 (IntAct) [PMID 14681455, 24311584]; H4C5 (IntAct) [PMID 14681455, 24311584]; H4C6 (IntAct) [PMID 14681455, 24311584]; H4C8 (IntAct) [PMID 14681455, 24311584]; H4C9 (IntAct) [PMID 14681455, 24311584]; KPNA1 (CORUM) [PMID 14759373]; KPNA3 (CORUM) [PMID 14759373]; LMNA (CORUM) [PMID 14759373]; NPM1 (CORUM) [PMID 14759373]; PARP1 (CORUM) [PMID 14759373]; RUVBL1 (CORUM) [PMID 15647280]; RUVBL2 (CORUM) [PMID 15647280]; SRCAP (CORUM) [PMID 15647280]; TOP2A (CORUM) [PMID 14759373]; VPS72 (CORUM) [PMID 15647280]; YEATS4 (CORUM) [PMID 15647280]; ZNHIT1 (CORUM) [PMID 15647280].